GO term: phospholipase D inhibitor activity
Species: Homo sapiens
Database: Gene Ontology annotations
Description: Binds to and stops, prevents or reduces the activity of phospholipase D.
Identifier: GO:0060961
Parent terms: is a phospholipase inhibitor activity
Aspect: molecular function
Evidence codes: IDA direct assay

Shown not to apply (1):
- SNCA (synuclein alpha): enables, IDA PMID:19146388
